# MP_ABNORMAL_SALIVARY_GLAND_DUCT_MORPHOLOGY

Organism: Mus musculus
Source: MSigDB 2026.2.Mm, Mammalian Phenotype Ontology

any structural anomaly of the tubular canals that carry saliva

Members (13):
Atl1 Ece1 Fgf10 Fgfr2 Hs3st3a1 Il2 Il2ra Marveld2 Nkx3-1 Ocln Prdm16 Rxra Socs2

Exact source: MP:0009517
